Phenotype: abnormal soleus morphology
Species: Rattus norvegicus
Database: Rat Genome Database, Mammalian Phenotype annotations
Description: any structural anomaly of the superficial flat broad muscle of the calf that is responsible for plantar flexion of the foot
Identifier: MP:0003081
Parent terms: is a abnormal limb muscle morphology

Genes whose perturbation gives this phenotype (1):
- Bckdk (branched chain ketoacid dehydrogenase kinase): PMID:27472223
